GO term: negative regulation of cell population proliferation
Species: Macaca mulatta
Database: Gene Ontology annotations
Description: Any process that stops, prevents or reduces the rate or extent of cell proliferation.
Identifier: GO:0008285
Synonyms: down regulation of cell proliferation; down-regulation of cell proliferation; downregulation of cell proliferation
Parent terms: is a regulation of cell population proliferation; is a negative regulation of cellular process
Regulates: negatively regulates cell population proliferation
Child terms with annotated genes: negative regulation of skeletal muscle cell proliferation (4); negative regulation of osteoblast proliferation (9); negative regulation of fibroblast proliferation (14); negative regulation of smooth muscle cell proliferation (30); negative regulation of epithelial cell proliferation (67); negative regulation of cardiac muscle cell proliferation (3); negative regulation of cell proliferation involved in contact inhibition (2); negative regulation of glial cell proliferation (3); negative regulation of fat cell proliferation (3); negative regulation of leukocyte proliferation (53); negative regulation of mesenchymal cell proliferation (3); negative regulation of chorionic trophoblast cell proliferation (2); negative regulation of cell proliferation involved in kidney development (3); negative regulation of chondrocyte proliferation (4); negative regulation of cell proliferation involved in heart morphogenesis (3); negative regulation of neural precursor cell proliferation (6); negative regulation of stem cell proliferation (3); negative regulation of myoblast proliferation (1)
Aspect: biological process
Evidence codes: IBA biological aspect of ancestor; IEA electronic annotation; ISS sequence or structural similarity

Genes annotated directly (9):
- TGFB2 (transforming growth factor beta 2): involved in, ISS; IEA
- MAGI2 (membrane associated guanylate kinase, WW and PDZ domain containing 2): involved in, ISS
- SAV1 (salvador family WW domain containing protein 1): involved in, IBA
- CLMN (calmin): involved in, IBA
- NF2 (NF2, moesin-ezrin-radixin like (MERLIN) tumor suppressor): involved in, IEA; IBA
- INCA1 (inhibitor of CDK, cyclin A1 interacting protein 1): involved in, IBA
- MINAR1 (membrane integral NOTCH2 associated receptor 1): involved in, IEA; IBA
- GPER1 (G protein-coupled estrogen receptor 1): involved in, ISS
- BTG1 (BTG anti-proliferation factor 1): involved in, IEA; IBA

Genes annotated directly: involved in, IEA (174):
ABI3BP, ACVRL1, ADARB1, ALDH1A2, APC, APP, AR, ARID2, ATF5, ATG101, ATG13, AVPR2, BMP5, BMP7, BMPR2, BNIPL, BTG3, BTG4, CBFA2T3, CDC73, CDH13, CDKN1A, CDKN1B, CDKN2D, CHD5,
CIB1, CLDN19, CLDN3, CLSTN1, COPS8, CSF1R, CTCF, CTNNB1, CTNNBIP1, CYP1B1, CYP27B1, DAB2IP, DDAH1, DIS3L2, DLC1, DLEC1, DLL1, DLL4, DNAJA3, DNAJB2, EIF2AK1, ENPP7, ERBB4, EREG, ETV3,
F2R, FEZF1, FEZF2, FGFR2, FKTN, FOXO4, FOXP3, FRZB, FYRD1, GPLD1, GSDME, GTPBP4, H2AC6, HNF4A, HRAS, HRG, IFI35, IFIT3, IFNL1, IL10, IL1A, IL1B, ING4, ING5, INHBA,
INSM1, IRF6, ITGA1, KAT2B, KLF13, LMNA, LYN, MAP2K1, MMRN2, MYOCD, MYOG, NACC2, NDRG1, NEURL1, NHERF1, NIBAN2, NMI, NOTCH1, NOX4, NPM1, NTRK1, NUDT6, NUP62, P3H2, P3H3,
PDS5B, PHB1, PIM2, PML, PODN, PROX1, PTEN, PTK2B, PTPN14, PTPN2, PTPRJ, PTPRK, PTPRU, RAF1, RAPGEF2, RARRES1, RB1CC1, RERG, RGCC, RNF139, RPS6KA2, SCIN, SFRP1, SFRP2, SFRP4,
SFRP5, SH2B3, SH3BP4, SKI, SLURP1, SMAD3, SMAD6, SMARCA2, SMYD2, SOD2, SPIN4, SSTR1, SSTR2, SSTR3, SSTR4, SSTR5, ST18, STK11, STRN, SULT2B1, TBX5, TENT5B, TES, TESC, TFAP4,
THBS1, TIAL1, TMEM127, TMIGD3, TNFRSF9, TNS2, TOB1, TOB2, TP53, TP53INP1, ULK1, VDR, VHL, WDR6, WNT9A, WWC1, WWC2, WWC3, ZBTB17, ZBTB49, ZBTB7C, ZNF10, ZNF503, ZNF777

Genes annotated directly: involved in, IBA; IEA (8):
- WT1 (WT1 transcription factor)
- BTG2 (BTG anti-proliferation factor 2)
- CDKN2C (cyclin dependent kinase inhibitor 2C)
- KANK2 (KN motif and ankyrin repeat domains 2)
- LOC709988
- F7FN09
- NUPR2 (nuclear protein 2, transcriptional regulator)
- TSC1 (TSC complex subunit 1)

Genes annotated directly: involved in, IEA; ISS (4):
ADGRG1 TGFB1 TGFB3 TFAP2B

Further genes annotated to more specific terms (163):
SDC4, BRCA2, VASH1, GATA6, LAPTM5, CEBPB, ENPP3, IGFBP3, SMAD7, VSIG4, FOXJ1, TNF, HES1, ATRAID, SIX5, ATOH8, SOX11, PPARG, PTGIR, IFNG, ANG, TNFRSF13B, GATA3, AIMP1, BMP2,
TNFRSF21, ZBTB7B, ROBO1, MSTN, CAV1, SYNJ2BP, SPARC, VTCN1, PRKAR1A, IL12A, IL12B, IL4I1, CRP, TNFRSF14, PEX2, KDF1, CD300A, MEF2C, AIF1, TRIM32, MAMU-E, CD274, APOD, HPN, KRT4,
ATP5IF1, MCC, PTPN11, E2F3, CNTFR, PHF7, TWSG1, PLA2G2F, B2M, PDCD10, AKIRIN1, PLA2G2A, PDCD4, ATM, PAK1, LILRB1, PLA2G5, NKX3-1, MAGED1, F7DYX8, EIF2AK2, AQP11, GREM1, BTLA, PLA2G2D,
NFIB, TINF2, CRTAM, CTLA4, KDM2B, ARG1, TRIB1, VSIR, APPL2, FERMT1, EPHB1, DSC1, CDK6, SOX9, PLXNB1, CCN3, LOC100427967, HAVCR2, IHH, NGFR, MED1, ATP5F1A, PRNP, GDPD2, GLMN,
IL26, A0A1D5QGH4, TNFAIP3, FLCN, STAT1, SNAI2, RUNX3, PRKG1, KLF9, RBP4, ADIPOQ, CAV2, GDF5, CDKN1C, WNT5A, BMPR1B, FTH1, PTN, FBLN1, NODAL, ARG2, FAP, NELL1, MN1, KIR2DS4,
EMD, TYROBP, IGFBP5, TNMD, NOG, PAWR, TBX3, KRIT1, RC3H1, ALOX5, MED25, E2F1, EFEMP2, DUSP10, DLG5, GPNMB, drb1, APOE, CNMD, HMOX1, TARM1, APOH, FLT1, A0A5F7ZAL9, SULF1,
TMIGD1, TMEM131L, CNN1, MTSS1, PDCD1LG2, BMP4, LOC106993942, MYC, TREM2, PTPRM, B4GALT7, GDF2, ACVR1C
